KIAA0020
Homo sapiens, Harmonizome dataset Pathway Commons Protein-Protein Interactions

KIAA0020.  (NCBI Entrez Gene Database, 9933)

Link: http://www.ncbi.nlm.nih.gov/gene/9933
Set type: interacting protein
Association: protein-protein associations from low-throughput or high-throughput protein-protein interaction data
Measurement: association by data aggregation

Genes (402):
AIMP1, AIMP2, AKAP1, AKAP8, ALYREF, ANXA2, ASPH, ATAD3A, ATP5F1A, ATP5F1C, ATP5F1D, ATP5PD, BCAS2, BCLAF1, BMI1, BMS1, BYSL, C1QBP, CALM1, CAPRIN1, CAVIN1, CAVIN3, CBX8, CCDC86, CDC42,
CDC5L, CHAMP1, CIRBP, CKAP4, CNP, CPSF1, CPSF2, CPSF6, CPSF7, CPT1A, CSNK2A1, CSNK2B, CSTF3, CTCF, CUL3, DAP3, DARS1, DAZAP1, DDOST, DDRGK1, DDX1, DDX17, DDX18, DDX21, DDX27,
DDX28, DDX3X, DDX47, DDX5, DDX50, DDX54, DDX56, DDX6, DGKZ, DHCR24, DHX15, DHX9, DIMT1, DKC1, DNAJC13, DNAJC9, DPY30, EED, EFTUD2, EIF2S1, EIF2S3, EIF3A, EIF3C, EIF3E, ELAVL1,
EMG1, EP300, EPB41L1, EPRS1, ESCO2, ESF1, ESYT1, ESYT2, EWSR1, EXOSC5, EXOSC6, FAM120A, FAR1, FBL, FGFBP1, FIP1L1, FMR1, FUBP1, FUS, FXR1, G3BP1, G3BP2, GNL2, GNL3, GPATCH4,
GRWD1, GTF3C1, GTF3C2, GTF3C4, GTF3C5, GTPBP10, GTPBP4, H1-10, H1-5, H2AC4, H2BC1, H2BC3, H4C6, HACD3, HADHA, HADHB, HARS2, HDLBP, HEXIM1, HLF, HMGN5, HNRNPA0, HNRNPA1, HNRNPA2B1, HNRNPA3,
HNRNPAB, HNRNPC, HNRNPD, HNRNPDL, HNRNPF, HNRNPH1, HNRNPK, HNRNPL, HNRNPM, HNRNPR, HNRNPU, HNRNPUL2, HP1BP3, HPS6, HPSE, HSPA1B, HSPA8, HSPA9, IARS1, IGF2BP1, IGF2BP2, IGF2BP3, ILF2, ILF3, IQGAP1,
ITGB1BP2, KARS1, KCTD12, KHSRP, KIF20B, KPNA2, KPNB1, KRI1, KRR1, LAMA5, LARP1, LARP4, LARS1, LIG3, LRPPRC, LRRC59, LTV1, LYAR, MAGT1, MARK2, MARS1, MATR3, MCM3, MCM5, MICU2,
MOGS, MOV10, MPHOSPH10, MRM1, MRPL12, MRPL15, MRPL18, MRPL40, MRPL41, MRPS12, MRPS14, MRPS15, MRPS17, MRPS18B, MRPS23, MRPS26, MRPS27, MRPS28, MRPS31, MRPS7, MRPS9, MTDH, MTREX, MYBBP1A, NAA38,
NAP1L1, NARS1, NAT10, NBN, NCAPD3, NFIL3, NIPSNAP1, NOA1, NOC2L, NOC3L, NOC4L, NOM1, NONO, NOP14, NOP16, NOP2, NOP53, NOP56, NOP9, NPM1, NSUN2, NUCLEOLIN, NUDT21, OGA, PABPC1,
PABPN1, PCGF1, PCGF2, PCGF3, PCGF5, PCGF6, PDCD11, PES1, PHC2, PKP3, PLCD3, PLK1, PLRG1, PNO1, PNPLA6, POLR1A, POLR1C, POLR1G, POLR2E, POLRMT, POP1, PPAN, PPP1R10, PRKDC, PRMT1,
PRPF19, PRPF3, PRPF4, PRPF6, PTBP1, PTCD3, PUF60, PUS1, QARS, RACK1, RARS1, RBM14, RBM15, RBM19, RBM26, RBM3, RBM39, RBM42, RBMX, RING1, RNF2, RPL10, RPL15, RPL17, RPL18,
RPL19, RPL21, RPL22, RPL23, RPL23A, RPL24, RPL26, RPL26L1, RPL27, RPL27A, RPL3, RPL31, RPL32, RPL35, RPL36, RPL38, RPL4, RPL5, RPL6, RPL7A, RPL8, RPLP2, RPN1, RPS10, RPS11,
RPS12, RPS13, RPS14, RPS15, RPS15A, RPS17, RPS18, RPS2, RPS23, RPS24, RPS25, RPS26, RPS27, RPS28, RPS29, RPS3, RPS3A, RPS4X, RPS6, RPS7, RPS8, RPS9, RPSA, RRP12, RSL1D1,
RTCB, RTRAF, SART1, SDAD1, SERBP1, SETD2, SF3B1, SF3B2, SF3B3, SFPQ, SGPL1, SIRT7, SLC1A3, SLC25A3, SLC27A2, SLC3A2, SLIRP, SLTM, SNRNP200, SNRNP70, SNRPA1, SNRPB2, SNRPC, SNRPD1, SNRPD2,
SNRPD3, SOX15, SPAG9, SREK1, SRP14, SRP9, SRPRB, SRSF11, SSR4, STAU1, SUMO1, SUMO2, SYNCRIP, SYNE1, TAF15, TARDBP, TARS2, TFB2M, THRAP3, TIAL1, TJP1, TOP1, TRIM28, TRMT112, TRMT6,
TRMT61A, TSLIG3B, TSR1, TUBB, TUFM, U2AF2, UBA52, UBC, UBR1, UFL1, USP10, USP39, UTP14A, UTP23, UTP3, XRN2, YBX1, YBX3, YTHDC2, ZC3H4, ZC3HAV1, ZCCHC3, ZFP91, ZFR, ZNF326,
ZNF717, ZNF787
